GO term: maturation of 5.8S rRNA from tricistronic rRNA transcript (SSU-rRNA, 5.8S rRNA, LSU-rRNA)
Species: Mus musculus
Database: Gene Ontology annotations
Description: Any process involved in the maturation of an rRNA molecule originally produced as part of a tricistronic rRNA transcript that contained the Small SubUnit (SSU) rRNA, the 5.8S rRNA, and the Large SubUnit (LSU) rRNA, in that order, from 5' to 3' along the primary transcript.
Identifier: GO:0000466
Parent terms: is a maturation of 5.8S rRNA
Child terms with annotated genes: endonucleolytic cleavage in ITS1 to separate SSU-rRNA from 5.8S rRNA and LSU-rRNA from tricistronic rRNA transcript (SSU-rRNA, 5.8S rRNA, LSU-rRNA) (9); cleavage in ITS2 between 5.8S rRNA and LSU-rRNA of tricistronic rRNA transcript (SSU-rRNA, 5.8S rRNA, LSU-rRNA) (4); exonucleolytic trimming to generate mature 3'-end of 5.8S rRNA from tricistronic rRNA transcript (SSU-rRNA, 5.8S rRNA, LSU-rRNA) (10)
Aspect: biological process
Evidence codes: IBA biological aspect of ancestor; IEA electronic annotation; ISO sequence orthology; ISS sequence or structural similarity

Genes annotated directly (3):
- Bop1 (block of proliferation 1): involved in, IEA
- Wdr12 (WD repeat domain 12): involved in, ISS; IBA; IEA; ISO
- Pes1 (pescadillo ribosomal biogenesis factor 1): involved in, ISS; IEA; ISO

Genes annotated directly: involved in, IBA (5):
Ftsj3 Nsa2 Rpf1 Rrp15 Urb1

Further genes annotated to more specific terms (22):
- Abt1 (activator of basal transcription 1)
- Eri1 (exoribonuclease 1)
- Eri2 (exoribonuclease 2)
- Eri3 (exoribonuclease 3)
- Exosc1 (exosome component 1)
- Exosc10 (exosome component 10)
- Exosc2 (exosome component 2)
- Exosc3 (exosome component 3)
- Exosc7 (exosome component 7)
- Exosc8 (exosome component 8)
- Exosc9 (exosome component 9)
- Fcf1 (FCF1 rRNA processing protein)
- Kri1 (KRI1 homolog)
- Nol9 (nucleolar protein 9)
- Nop9 (NOP9 nucleolar protein)
- Npm1 (nucleophosmin 1)
- Rcl1 (RNA terminal phosphate cyclase-like 1)
- Rpl37 (ribosomal protein L37)
- Rpp40 (ribonuclease P 40 subunit)
- Rps21 (ribosomal protein S21)
- Rrp9 (ribosomal RNA processing 9, U3 small nucleolar RNA binding protein)
- Rrs1 (ribosome biogenesis regulator 1)
